Gene set: Lung V2 (HLCA)-ann Finest level-B Cells
Species: Homo sapiens
Database: Enrichr library Azimuth 2023
Set type: marker genes of a cell type
Resource: https://azimuth.hubmapconsortium.org/

Genes (9):
- BANK1 (B cell scaffold protein with ankyrin repeats 1)
- MS4A1 (membrane spanning 4-domains A1)
- CD37 (CD37 molecule)
- LIMD2 (LIM domain containing 2)
- LAPTM5 (lysosomal protein transmembrane 5)
- CXCR4 (C-X-C motif chemokine receptor 4)
- CORO1A (coronin 1A)
- CD79A (CD79a molecule)
- LTB (lymphotoxin beta)
